Organism: Bos taurus
Source: Gene Ontology annotations
Aspect: biological process
Evidence codes: IEA electronic annotation; ISS sequence or structural similarity

Genes annotated directly (1):
- CTU1B (cytosolic thiouridylase subunit 1B): involved in, IEA

Genes annotated directly: involved in, IEA; ISS (4):
- CTU1 (cytosolic thiouridylase subunit 1)
- MOCS3 (molybdenum cofactor synthesis 3)
- CTU2 (cytosolic thiouridylase subunit 2)
- URM1 (ubiquitin related modifier 1)

Further genes annotated to more specific terms (2):
TRMU, MPST

GO term: tRNA thio-modification
The addition a sulfur atom to a nucleotide in a tRNA molecule.
Identifier: GO:0034227
Synonyms: tRNA thiolation
Parent terms: is a tRNA modification
Child terms with annotated genes: tRNA wobble position uridine thiolation (6); mitochondrial tRNA thio-modification (1)
